Organism: Homo sapiens
Source: ChEA3 tissue library, circulatory
Content: genes co-expressed with the factor in samples of this tissue

Co-expressed genes (300):
ATXN3, KRABD5, PFN1P2, ASPA, INTS6, OPRM1, DLEU1, PDE6A, RP11-386I23.1, ZNF440, ZNF562, ADCY2, AGO3, ZNF431, GLB1L3, GPR83, SLC35E3, ZNF555, FNTA, HELB, ZNF891, USP8, HLA-DQA1, ZNF506, PDZD8,
SMAD2, ZNF8, RP11-484L7.2, USP49, MDM4, ZBTB25, SCAND2P, CTD-2311M21.2, N4BP2, ACSM2B, CNOT6L, AL023806.1, PHC3, KLRD1, FBXL20, ANXA13, BRWD1, ABRAXAS1, WFDC1, YIPF4, RP11-307A17.2, LHFPL5, SUZ12P1, HAPSTR1, RP11-226E21.4,
RPS6KA5, PTBP2, ARIH1, CD38, ATAD2B, PTEN, CTD-2245F17.3, FAM227A, CCDC30, TAS2R30, ZNF200, LRRC37BP1, POC1B, SERPINA10, THAP5, MBTD1, NUFIP2, VMP1, ZNF397, UGT1A1, CYB5R5, TMEM236, ZNF37BP, NIBAN3, TCEANC2,
GADL1, C15orf40, B4GALNT2, ZNF383, CNOT2, CATSPER2, GPR155, ZNF26, STXBP4, PATL2, PCDH15, SLC27A5, ACSBG1, ASB3, ZNF621, ZNF445, MED28, C5AR2, KIR3DX1, ANKRD20A19P, DELEC1, UBE2W, PAPOLG, ZNF774, AC092881.1,
CCDC125, PIAS2, AC073333.1, ZNF546, C4BPB, RBM12B, TYW5, CTCFL, TIGD1, ZNF382, SLC35A3, KIAA2012, CSMD3, ZNF224, C4orf36, HOOK3, DGKH, RP11-455G16.1, RP11-203I2.2, CA5B, ZBTB37, SLC30A2, HNRNPA1P54, MPV17L, HINFP,
TRIM13, ZNF493, ABHD12B, SHISAL2A, DMAC2L, SMAD4, UBN2, ZNF419, CTD-2554C21.2, PCDHA4, EYS, TTC7B, ZNF566, RP11-308D16.2, ZC3H11D, NAIP, ARL17B, ZNF780A, ODF2L, ZNF626, ZNF708, ZNF347, CYP4F8, NPIPB9, MBD5,
HACE1, FAM221A, RP11-497H16.7, KIN, CLIP1, AVL9, ZNF233, OLA1P3, KLHL33, ZNF611, CYB5R4, AKR1B15, ALG10B, KCNJ13, INO80D, UBE3D, RP11-646I6.3, APOL4, ZNF529, TAS2R64P, SYT15, ZBTB44, CDKL5, EPPIN, ZFP14,
RC3H1, NPFFR1, SAG, STK33, CFL1P1, NEGR1, DYNAP, WHAMMP3, ZNF587, NANOG, PUS10, ZNF439, DMTF1, TRIM38, TET2, ZMYM2, GOLGA2P5, SLC25A37, METTL21A, N4BP2L2, TTC34, GPR18, SCAF11, BTBD9, SPDYE16,
LRIG2, MCF2L2, EFCAB6, KANSL1L, AAK1, RP11-420A21.1, KCNA7, ZNF667, RP11-153M7.3, C12orf76, LCN15, TTC39B, ZNF37A, MAPKAPK5, SLC14A2, TOGARAM2, CD47, BMS1P1, RP11-33B1.1, EXOSC6, ZNF791, ZNF527, FOXP1, RIPOR2, C2orf81,
AP3B2, DDHD1, PARP15, POU5F2, ARID1B, POU2F1, ZNF788P, UNC80, IYD, OPRD1, MMS22L, ASB4, ZNF234, AL136097.1, SLC25A16, ZEB2, RP11-9J18.1, TMEM161B, RREB1, NPAP1, MTO1, FGD2, PTGR3, ZDHHC15, KIAA0825,
TPH2, AP4S1, AC008072.1, FAM241A, PUS7L, MRPL42, LRRC74B, ADGRF1, RP11-124L9.2, ZC3H8, PLEKHA1, KIAA1958, KCNB1, KCNV1, KDM7A, SMG1, FAR2P2, ZNF665, TNRC6B, FAM47E, IGFL4, ZNF660, BMP2K, TRAPPC3L, OMG,
VNN3P, ATXN7, CFAP69, LRCH3, ZNF789, ZNF101, SPATA6L, ZNF814, LINC02210, ZNF765, PLCE1, PHIP, DNASE1, HMBOX1, IKZF3, RP11-1023L17.1, LRRTM2, XKR4, SPDYE5, GATAD1, NWD1, ZNF714, SHPRH, SHOC1, GK5

Transcription factor: E2F5 (E2F transcription factor 5)
